microRNA set: GCUGUAU
Species: Homo sapiens
Database: miEAA, miRBase Seed family mature

microRNAs (1):
hsa-miR-4999-5p
